Organism: Bos taurus
Source: Gene Ontology annotations
Aspect: cellular component
Evidence codes: IEA electronic annotation; ISS sequence or structural similarity

Genes annotated directly (5):
- SLC4A1 (solute carrier family 4 member 1): part of, IEA
- AQP1 (aquaporin 1): part of, ISS
- ANK1 (ankyrin 1): part of, IEA
- A0AAF6YHR7: part of, IEA
- EPB42 (erythrocyte membrane protein band 4.2): part of, ISS

GO term: ankyrin-1 complex
A complex composed of ANK1, RHCE, RHAG, SLC4A1, EPB42, GYPA, GYPB and AQP1, that functions in the stability and shape of the erythrocyte membrane in human.
Identifier: GO:0170014
Synonyms: ankyrin complex; erythrocyte ankyrin-1 complex
Parent terms: is a membrane protein complex
